body ganglion
Caenorhabditis elegans, WormBase anatomy annotations

ganglion in the trunk of the body.

Identifier: WBbt:0005332
Parent terms: is a ganglion
Child terms with annotated genes: preanal ganglion (2266); posterior lateral ganglion (1261); retrovesicular ganglion (3173)
Further genes annotated only to more specific terms: 4528

Genes expressed here (2):
- ceh-43 (Homeobox domain-containing protein;Homeobox protein ceh-43): partial, WBPaper00042519
- pmk-2 (Mitogen-activated protein kinase pmk-2;mitogen-activated protein kinase): WBPaper00046439
